Organism: Homo sapiens
Source: Harmonizome dataset GO Molecular Function Annotations
Set type: molecular function
Association: gene-molecular function associations from curated gene annotations
Measurement: association by literature curation

Genes (18):
ACADL, ACADS, ACBD3, ACBD4, ACBD5, ACBD6, ACBD7, ACOT7, ALDH6A1, DBI, ECI2, GCDH, HADHA, HADHB, HMGCL, SCP2, SOAT1, SOAT2

Gene set: fatty-acyl-coa binding
Interacting selectively and non-covalently with acyl-CoA, any derivative of coenzyme A in which the sulfhydryl group is in thiolester linkage with a fatty acyl group. (Gene Ontology, GO_0000062)
Link: http://amigo.geneontology.org/amigo/term/GO:0000062
